F-boxes other (FBXO)
Homo sapiens, HGNC gene groups

FBXO group members contain F-box domains and may contain other unrelated domains. The word 'other' is to distinguish this subgroup from the other two F-box subgroups: FBXW (members contain F-box domains and WD40 repeats) and FBXL (members contain F-box domains and leucine-rich repeats).

Identifier: HGNC group 560
Parent terms: subgroup of F-boxes (FBX)

Members (39):
FBXO43, FBXO41, FBXO22, FBXO48, FBXO40, ECT2L, FBXO10, FBXO15, FBXO28, FBXO9, FBXO4, FBH1, FBXO24, FBXO31, FBXO34, FBXO16, FBXO8, FBXO30, FBXO33, FBXO39, FBXO11, FBXO6, FBXO47, FBXO27, FBXO2,
FBXO5, FBXO17, FBXO21, FBXO36, FBXO7, FBXO3, FBXO44, FBXO32, CCNF, FBXO25, FBXO38, FBXO45, FBXO46, FBXO42
